# eosinophil

Organism: Homo sapiens
Source: Harmonizome dataset TISSUES Curated Tissue Protein Expression Evidence Scores
Set type: tissue
Association: protein-tissue associations by integrating evidence from manual literature curation
Measurement: association by literature curation

A white blood cell or other granulocyte with cytoplasmic inclusions readily stained by eosin. (BRENDA Tissue and Enzyme Source Ontology, BTO_0000399)

Genes (7):
ALOX15, FIP1L1, GAB3, HRH4, PDGFRA, PRSS21, SIGLEC8
